Gene set: KDM2B 26808549 Chip-Seq JURKAT Human
Species: Homo sapiens
Database: Enrichr library ChEA 2022
Study: PMID:26808549
Set type: target genes near binding peaks of a transcription factor in ChIP experiments
Resource: https://maayanlab.cloud/chea3/

Genes (1660):
SLC6A18, FKBP5, MYC, EN1, PDE4A, CDON, VWA3B, CPAP, GNB5, SAMD11, PYGM, B4GALNT4, TP53INP2, RAD54L2, HOXA6, PDGFB, ABLIM1, CDC42EP2, REEP5, FNBP4, UBE2G1, EXTL2, TESK2, HMGN4, HMGB1,
PARP1, ELOVL1, MMP9, DOCK9, ZFP36L1, SOCS1, ACY3, AKAP1, MANSC1, UBL3, AAK1, CELSR3, STK16, ULK1, SIX1, DDX20, CLN5, SIRT4, FDX1, N4BP3, BCR, CNTFR, CD247, GGA2, BMP4,
ZNF683, TDP1, ESYT1, HOXB8, CD59, ATP11B, RGL3, PIK3CD, FLI1, DTX4, GUK1, MLLT6, UBTF, ZNF556, MYEOV, ACOT11, ATG16L2, KDM6B, NDST2, MRPS27, PRDM8, AGL, RPL27A, IRGQ, ANKDD1A,
NBEA, MMP23B, TMEM123, FOXD1, MAP3K9, SPRY2, HDGF, MAZ, FIGNL2, NMUR1, TFEB, FAM20B, ZNF184, HNRNPL, HOOK2, KDM5B, HRAS, RGS12, NOSIP, TOB2, MGAT4B, TFAP2D, CCDC57, CNIH3, SLC35A3,
SSBP3, OR6S1, RPL11, FARP1, LRP4, EPHX1, MYO1C, CACNA1I, TYSND1, INSRR, KCTD3, TPT1, EEF2K, DENND2D, ZBTB44, ATP8B2, IGSF9B, DUS3L, PXN, PLAU, USP33, MPZL1, PLEKHA5, ZNF792, TM7SF2,
ARSA, ARL5A, LY6H, PIAS3, CD69, SLC8A3, CYP2E1, CBX4, NRL, CTDSPL, CCDC85B, FGFR1, SIRAL1, NEGR1, ZP3, SLC27A3, MYO15B, SREBF1, NXN, SPOCD1, C1QL1, KCNA3, ELK4, HS3ST3B1, SLC48A1,
SLC16A11, PLXDC1, KCNN2, SFT2D3, WNT1, IFT25, VPS26B, MAN1C1, CIC, PIK3R5, SERINC2, LMNA, ARAP2, FLT1, ADAMTS8, HES5, CD3E, SMAD7, QKI, PRDM1, LIN54, CNIH2, MAP1A, ASCL2, PTPRJ,
HIRA, UBE2J2, WDR88, CHST1, STIL, GCLC, EGR3, SMARCD3, GRID1, NAP1L1, FOXL2, ARID1A, SOAT1, MAP2K1, LSM10, TRAF1, ARID1B, BCOR, TGM6, MEAF6, HEY2, ANP32B, WDR47, ITPRIP, FOXF2,
CDCA7, LASP1, ZBP1, JUND, TBC1D10C, CCNJ, MYADM, MAGI3, AXIN2, CRY2, DCBLD2, PTMS, KDM3A, POU4F1, PHGDH, OR10P1, DBNDD1, BTBD19, USP6NL, FKBP11, AQP2, ZNF550, GRB2, TUBB, CAMK1D,
CD248, RIPK1, KCNAB2, SETD1B, NIPAL3, PKN2, GATA2, DDHD1, PYGO1, PCOLCE, PRPF40B, BNIP3L, FST, CISD3, NR4A2, FJX1, GSR, DRAM2, KCNC4, HLA-E, SH2B2, CNFN, NXPH4, KCNC1, DOT1L,
PSRC1, SMPD1, HPSE, WFS1, TSPAN14, SDF4, LMO4, TAF8, TNNI3, SPATA1, MNX1, SASS6, CPT1A, DPF3, SLC39A8, SUN1, ST8SIA6, RELA, PRKD2, KLF12, NFKB1, IRF1, SLIT1, CDH11, ANKRD26,
HDAC2, MXI1, EBF3, MRC2, ZNF839, ING1, RPS9, SIN3A, NPHP4, NAGLU, ZFYVE28, KRTDAP, QSER1, GGNBP2, CDCA5, SOX12, RHBDL3, RPLP1, AGTRAP, COG1, PELI2, KTI12, RGS16, ZBTB2, NCAM1,
SLC25A22, ICAM2, CSNK1E, GDPD2, SYDE2, DCLRE1C, NEUROG2, FAF1, TREX1, RBM17, AP4B1, TDRKH, ALDOA, PCDH7, PLEKHN1, RNF169, TRIM28, ITGA4, JUN, ASCC1, GRIN2C, RARG, STYK1, SLC29A1, TMBIM1,
UBXN10, MTR, NT5E, HSF1, TOR1AIP1, NAB2, TIMM13, FOXD2, SEPHS1, RHOC, RUFY1, CDK5RAP3, RUFY2, ECE1, CARD9, MFRP, MSL2, ARL8B, ITGB2, CACHD1, PADI1, SSBP4, JARID2, NT5M, NR3C2,
RFK, RPS15, CAB39, AKT3, GDF15, RPL28, OTUD3, NHERF1, CC2D1B, ATG9B, SYT12, FOXC1, KCNA2, RIMKLA, GAD2, KIF2C, GALK1, RRAS2, CARNS1, ALDOC, CBX2, FBXL22, RGMB, LDB1, LIX1L,
CHRNB1, ADCY4, SHF, EHBP1L1, L3MBTL2, LRRC20, FBXL15, AMD1, IL20RA, ACP6, BRD4, NR2F6, FKBP1A, DLX2, FCN1, ARHGEF2, SRP54, SNTA1, CLCC1, ULK2, PPM1L, CLIC4, RPA2, LDHA, CYP26B1,
DAZAP1, YAP1, ZFP36, CDH2, CALML6, SSTR3, SFN, SOX1, ACD, GZF1, TOX2, NPPC, MYH10, NGB, HPCAL1, RNF168, PNRC2, SIK2, JAK1, PITRM1, STK10, SGPP1, TRIM55, HOXD12, NBPF15,
ABHD3, PUM1, STAU2, TRIM41, NANOS1, ISG15, HCFC1R1, LUZP1, ZBTB48, RNF114, DMRTA2, EPOR, FGF3, NFE2L2, DRC10, TRNP1, GPT2, DPY19L1, FSCN1, PLEKHF1, DLST, LCN15, MGST3, ACBD5, NOTCH1,
ESRRA, TLR5, UNKL, DIAPH1, BEND5, ITPR2, TGFBR3, ACOXL, CLU, LEF1, GSTA4, PTP4A3, SIGLEC15, GDI2, IGF2BP3, CAMK2N1, SRI, GPBP1L1, ANTXRL, TRABD, GFI1, CDC42BPA, ATP6V0A1, SLC12A7, ZDHHC14,
PCBP4, ARID2, SF3A3, SLC19A2, TNKS2, BCL2L11, STAT4, CEPT1, FTO, PSMD1, ADCYAP1, PMEPA1, SPRY1, ZFYVE16, TFAP2E, DVL1, ZNF664, ROBO3, PTBP2, MRGPRG, FOXO3, EMP3, APPL1, WASF3, PSMA5,
OLIG1, NECAP2, COX8A, ZNF595, MFSD2A, HHEX, ZNF584, MGAT1, TPM1, CYP11A1, SSBP2, SSU72, TCHH, MCL1, NEU4, TMEM109, ITPKB, USP48, CH25H, GPHN, BHLHA9, SLC34A1, ALDH18A1, LHX4, MIB2,
WNK1, CHPT1, PGPEP1L, DPEP1, ACADM, WDR89, SLC38A2, TRIM7, TTC13, CHMP7, SOX13, SEMA3B, IGSF21, FRG2C, PGM2L1, ACTRT2, IER5, PHC2, FHDC1, ENAH, B3GAT1, CRTC2, FMNL1, ACSF3, PARP10,
PRR12, SLC25A33, PDGFA, DAGLA, PHF13, SLC45A1, GP6, AKR7A2, ARL4C, NRIP3, EHD1, CTU2, PTPN2, MEIS2, AURKAIP1, PIK3CA, CLEC11A, TBC1D16, CLSPN, PAX6, MMP17, DUSP6, ZNF516, NFIC, STK11,
PLK3, IER2, CRLS1, TMEM60, CCNE2, ZNF208, OCA2, NCKAP1, MYCBP, AKNA, SHISA7, CLGN, DPYD, IGF1R, SOX4, SYNM, ANP32E, ATXN7L3, NEIL2, LRP1, CHD7, SH3BGRL3, RAE1, NBL1, POLR3E,
RPAP2, NIN, SUSD4, TET1, ITGA1, HDAC7, PHLDB2, RAPGEF6, STK17B, MDM4, ZCCHC24, KCMF1, GAK, TFAP4, COL20A1, PPCS, RPL26, EFNA4, SAMD1, ZNF524, TNK2, NFATC2IP, GPR161, HCN2, HCFC2,
CPSF6, TRERF1, HDAC1, PRDM13, CYB561D1, HEXB, GABARAPL1, SLK, DACH1, SLC25A1, ACOX3, QSOX1, CFLAR, DYNLL2, PLEKHG1, GRIN2D, MCRS1, TMEM39B, RGS9, TMEM59L, NUCB2, KLHL29, LRIG1, ZBTB16, BTG1,
TGFB3, UBQLN1, ARF1, TMEM201, AAAS, USP22, SH2D5, CALCA, TRIT1, RPLP2, SAR1A, TSHZ3, FAM110C, SNAPC2, MAN2A1, UBP1, DENND4A, PITPNM1, ISLR2, FCHSD2, NBPF3, TRIM8, UTRN, NSUN4, ALLC,
ZSWIM6, CACNA1E, WNT7B, BCL11A, MGAT3, MAPK11, PLXNA1, PELI3, TSPAN4, ADHFE1, ATP13A2, TPM4, CXCR4, WNT10B, THOC1, DBNDD2, EDEM3, HCN3, CDC20, TIAL1, FBRS, ZIC2, LRRC8D, CCND1, SCRT1,
NKD2, NFATC1, COMMD3, BBC3, ERAP1, BUB3, CSK, DUSP10, FGF9, CPEB2, HRK, ANP32A, SNAPC1, OTP, PTP4A2, TSHZ1, GDPD1, IL2RA, CRYL1, NBPF1, LPGAT1, VGF, ACTN1, ATXN2, NR2F1,
SFRP5, ID2, ZZZ3, ABTB2, EIF6, GOLGA7B, CD276, ZFHX3, RCAN3, MAX, USP15, TAF10, LDHD, SEPHS2, UCK1, ZNF775, PROX1, TMC8, PDE9A, CAPN1, HSD17B1, ZNF236, ASCL4, BTBD10, KAZALD1,
VPS45, PDE8A, EML2, PLXNA2, UCK2, IFIT3, ETV3, RASSF7, KHDRBS1, STIM1, KLF9, NRARP, ANXA7, RFX8, AFG2B, GALNT6, RAB35, LRP8, E2F2, TIMM22, UNC13D, PTPRE, SELPLG, SPEN, XPR1,
CRIP2, TALDO1, EXT2, RCC1, KLHL21, WNT11, PPP3CA, BHLHE41, GNAI2, RGS2, KIF26A, BAZ2A, ANAPC11, AGRN, KISS1R, USP24, ZMYND11, KIF3B, TACC1, SLC16A8, RNASEH2C, SRL, ELK3, ELL, MARCKS,
WBP4, CHD1L, APOLD1, SLC6A9, ADAMTS1, ST3GAL3, ZYG11B, SP9, ZNF696, CNN2, CALM3, EFNA5, ZC3H12A, SHISA2, ALDH9A1, SLC39A10, TBC1D24, PANK1, FOXH1, UPF2, HEY1, FBXO42, BATF3, TNFSF14, HIVEP1,
DUSP4, AQP12A, TFAP2C, NEIL1, KDM1A, CTDSP2, CDC73, GRIN3B, ERCC6, TOP1MT, EFNA1, MORF4L1, CCM2, ROR1, NLGN1, P4HA1, SCT, HDDC3, NETO1, CHST11, CSRP1, TGFBR1, UBC, ATP1A3, TNFRSF10D,
TTC28, SPAG6, RASGRP2, NAIF1, KLK15, CCDC18, MTIF3, CELF2, NKAIN1, MPPED2, ACOT7, ADARB1, CASZ1, LRCH1, RELT, GPR68, TADA1, ALOXE3, ITGA3, CIT, CLSTN1, CHD1, UNC93B1, KLC1, BRPF3,
CEBPB, FOXP1, SDHAF1, TAS2R50, LTBP3, HES4, CAPNS1, CRYGN, BMPR1A, ZCCHC8, ARID5B, NPBWR1, TCF7L2, MTOR, REM2, CYS1, B3GALNT2, PACS2, VANGL1, IL6R, EPHA2, RPS27, SLC2A4, SFMBT2, SIX5,
SLC25A24, IFITM3, UNC45B, NR4A3, EFHD2, IL10RA, HPS6, CLINT1, PARD3, RAP1GAP2, SYNJ2, CCDC69, IRF2BP2, MASTL, DCAF6, TAL1, COMTD1, IL17D, PAK2, GPR146, ZBTB7B, PCBD1, PLEKHG4, ATP6V0B, GPSM2,
TP53TG5, MEIG1, ARID3A, POU3F3, LPIN1, PRSS27, ETV6, WNT10A, MIIP, NFIB, HIPK3, ZNRF2, DIABLO, PHLDB1, MAP3K6, SMAD6, JUNB, HK1, RASA3, CTH, ZNF628, TBKBP1, ENO1, EFNA3, ALOX12B,
PLXND1, ZNF26, CHEK1, ARHGAP29, PCGF5, C1RL, ZNF784, EGFLAM, ADAMTSL4, BCL6, DISC1, ALDH1A3, PMP22, SHC3, CREBZF, EIF2B3, NT5C2, ABCB10, LBR, CDK13, NRP1, CKAP5, PRRT2, AVEN, TMC6,
PRDM2, LSM4, CD58, ALCAM, TMEM222, GALNT2, LZTS2, CUX1, PPTC7, HIVEP2, SPSB1, PRDX1, NPPB, WDTC1, DGKE, REST, FAR1, MYCBP2, SOX17, AIP, CDC14A, TMEM63A, DHRS3, JAG1, PRKCA,
BRD1, ONECUT2, ISOC2, SKI, DENND4B, ADM, GLG1, UBE2N, ERICH1, DUSP1, DENND5A, PIK3C2B, ZNF518A, THAP11, ARL2, EPS8L1, ADAD2, MARCKSL1, WDFY2, ARHGEF12, SLC47A1, MTHFR, RBM34, GATA3, PPP1R3F,
CBX7, SOCS2, TRAF3IP3, RAI1, HMX3, BEND4, EIF4A3, KCNH3, UBE4B, PTH1R, YTHDF2, TMPO, SLC17A7, DOCK7, EPHA3, POU2F1, UBAC2, GLTPD2, RRP8, ITGB4, HIVEP3, RNF144A, GAL, CDKL4, PDE4DIP,
ATP6V0E2, ECM1, SLC16A3, MRTO4, ZIC5, MIER1, DNAJC6, PFKFB3, LIMD2, IFFO2, ARHGAP25, CTDP1, ZNF771, RCN3, NETO2, LRRC8C, SLC2A1, PRKCQ, PDIK1L, N4BP2, THAP3, BOLA1, PPIF, PTPRF, ATAD2B,
CDKN2C, PAWR, AHNAK, FASLG, ARHGAP21, SHOX2, EPHB2, SMARCA2, RUNX3, PLEKHG5, HMGN2, DNM1, ZNF687, PTPRA, PRP4K, ATOH8, SLC32A1, CAPZB, HOXB7, TRAF5, BRD2, PABPC4, HS2ST1, PPM1N, DHCR24,
TJP1, PSD, CTDSP1, PDP2, IRX5, INTS6, IMPDH1, ZNF821, TBC1D20, CKB, KLF6, TLE3, SLC1A5, SLC43A1, SMYD2, ARHGDIA, KLHL2, SUMO2, CCDC88C, EGR2, CHRM4, RUNX1, MNT, RPL13, LRRC8B,
CLDND2, ST8SIA4, L3MBTL3, ZFYVE9, ZNF410, GNG4, HNRNPM, STK17A, IFI6, RASSF3, NOG, BCL11B, ZC3H4, BHLHE40, ZDHHC22, PFN3, CDKN1B, SLC2A4RG, PXDN, SLC2A8, CROCC, POLG, CEMP1, PRR7, ATF1,
CIRBP, ESPN, ATP10A, RNASE4, FBRSL1, GLS, DYRK3, MLXIP, HCRT, PRX, ERGIC1, SRCAP, RPAP3, TUBB2B, CCDC9, GLIS2, C1QTNF1, GTF2B, CCDC78, SPATA20, FBXO6, PDE3B, FBXO33, SNTB1, JAM3,
SLC35E1, RNF19B, ARHGAP12, NOTUM, PGLYRP4, PEX10, HIP1R, DHTKD1, CDHR2, EVI5, SP7, BAHCC1, BAP1, RHOF, RASSF2, MKI67, GJB2, RNF11, IGF2BP2, KCNK13, RNF19A, TLE4, APP, SAMD14, BAMBI,
ARPC5, VSX1, KCNJ4, FOXJ3, GNG8, CCR10, DSTYK, MYO1F, IL18R1, FBXO21, NADK, VPS37B, ARID5A, RRAGD, UBTD1, SSX2IP, ABR, EVL, PTCH1, RGS10, B4GALT6, SLC38A1, BMP6, FGFBP3, ROCK2,
NFYB, DHH, PURA, PTMA, CCBE1, ZMIZ1, PIK3R3, LAMC1, TRIM33, PTPMT1, EFNB2, GRHL3, RTN3, SLFN12, MSI2, PTPN3, KLC3, ULBP3, SIT1, HNRNPR, LFNG, KDELR3, WNT9A, HHAT, TMEM88,
TOB1, EGR4, RALGPS2, LRP10, ZBTB40, TMEM102, ADAMTSL5, PHLPP2, IER5L, PDCD4, HNRNPF, CAND1, PGM1, EPAS1, PUSL1, FOSL2, MAST2, DGCR2, SLC25A29, FOXB1, FLYWCH1, SGMS1, SPATA2L, KCNB1, KLF13,
ADD3, PPM1K, AMPD2, ACVR1B, LYSMD2, CACNA2D4, SIX4, MAP1B, COX15, S1PR1, GP5, ITGB3BP, PGD, TMEM218, DR1, PIK3IP1, ILF2, RAVER2, HMBS, ADAM10, PEA15, BCAT1, TFDP1, STIM2, RNF166,
PAX7, GDF2, NOL9, FFAR1, SYNCRIP, KREMEN2, SLA2, SMAP2, APLP1, CHRNB2, CYP8B1, CALM1, HIC1, PMF1, TET3, C1QTNF6, PIK3R2, UBE2L6, NACA, KCTD7, VIM, CDT1, SET, BTNL9, YPEL2,
MAML3, HK2, PDGFRA, TRIM62, IMP3, SCARF2, CLDN9, NFATC4, EXO1, EGLN1, POU3F2, ITGA6, AKIRIN1, RALGDS, TRIM36, HHIP, IGFBP5, HNRNPU, HSPA12A, FNBP1L, RLF, PIAS1, DKK3, AMPD3, EVX2,
ZNF623, APPL2, FBXW4, AGPAT3, CRELD1, MATN1, REXO2, UGT1A3, FCRLB, SRM, MUS81, LYST, APLP2, FUCA1, MAD2L2, RBM38, LTC4S, NASP, HP1BP3, ARRB2, DUSP5, REPIN1, LYL1, ERC1, IFIT5,
GRM4, PHF12, POLD3, TIPIN, TMED5, LMNB2, TNFRSF18, RTN4RL2, SOX11, CGN, COL1A1, SLC16A6, MOG, STX3, PEX16, KLF10, SLC19A1, EIF4G3, FLNA, TTC39C, HES1, KLHL17, VWCE, FADD, CAPSL,
RBPJ, HECTD3, ERMP1, CIB1, RAP1GAP, FOS, CACNB3, PLEKHH3, ADAMTS17, KIF26B, SRRM1, CHRM1, CCNO, MEFV, NPL, GABBR1, S100A10, SLC30A2, GNAS, DGKA, MAP3K8, ORAI1, STOX1, PIM3, EPC1,
TNFRSF10A, CXXC5, NFIA, VSTM2B, KPNA3, H6PD, PLSCR3, PHF3, POMT1, CBX8, CDK17, ZNF326, NMRAL1, CEP170, CAP1, HEG1, TXNRD1, RCOR3, PTP4A1, DLL4, INPPL1, IRS2, PPP2R5A, DFFB, PPP1R3E,
GAS1, AUTS2, USP36, LRFN3, LRRC24, ST3GAL1, MORN3, ERN1, RNF2, KCNC3, ZNF500, FRAT1, TNRC18, KRT2, SLC39A1, STXBP1, RPS24, FURIN, AHDC1, OSBPL5, CDC42, BBX, INPP5A, ZNF367, SESN2,
ARRDC2, FAT1, VSIG10, ID3, NANOS3, KCNH8, DISP2, ICMT, HES7, PLEKHO1, CCND3, POFUT4, ZNF593, PCCA, NRN1, CDKL1, CPT2, TBCC, MEGF6, CTSD, ZBED5, IRS1, CDKN1C, ARHGEF11, ZNF33A,
CBL, DGKH, ARID4B, GRM8, ETV2, FAM53B, KCNH2, COL6A1, PKP4, BCL7A, CDK2AP1, KIF11, FOSB, ARL3, RHOBTB2, MIDN, ARID3B, FBXO3, CDK6, FBXL3, CD70, SEC31B, RGS3, SH3RF3, GMPS,
ZNF232, ANKRD11, DMWD, USP47, MFF, MRPS15, GPR32, DOK2, PLXNC1, ALDH2, MTF1, SHH, DLL1, MAD2L1BP, SAP30, APC2, DENND1B, MEIS1, KRT10, CYTH1, VSIG2, ZBTB10, APOD, CHD3, AHCTF1,
STK40, CCDC33, THRAP3, AIDA, AP3M2, DBP, CRADD, DIDO1, MXRA7, GTF2A1, COTL1, PPM1D, NHSL3, ARHGEF19, GAS6, POLR3B, PLOD1, NUP160, ATP2B4, VAT1, HAS3, NUP210, SLC35D1, CBY3, TUBB3,
DPF1, NRTN, COX6B1, CYP26A1, HIPK1, ELOVL5, DFFA, SAP25, MORN1, TAF12, SAMD8, SHANK1, CRISPLD2, LMO1, NKX2-3, MAN1A2, SLC44A5, MAN2A2, CCND2, FGR, FTCD, PROC, RAB3B, PTPRU, DDIT4,
MKLN1, STAT1, CCDC28B, NDUFS5, GPI, MMEL1, YBX1, ZBED4, PIP5K1C, RERE, GLUL, NFKB2, NUP62, USP28, LDLRAP1, TMCC2, PTAFR, TNFRSF4, TXNDC12, HAPLN2, TMEM14C, SIRT6, PFKP, SPSB2, TUB,
CORO6, DLX4, TP53I11, COXFA4L2, MSX1, FOXO1, FZD8, SCO2, CLPX, ZCCHC2, FAM135A, SYNC, GRIN1, PIGM, GNG5, DOCK5, GPR157, KRT1, CCL21, EDARADD, LTBP4, SH3BP5, ZFP36L2, BAIAP3, CALY,
ALDH4A1, SLC26A6, MAPKAPK2, KCNH1, DNAH14, HOXD1, TAC4, KCNN1, LRRC14, MAP2K3
